Primary somatosensory area, unassigned, layer 2/3
Mus musculus, Enrichr library Allen Brain Atlas

Set type: genes expressed above or below the brain average in a brain structure
Resource: http://www.brain-map.org/

Up-regulated or higher (301):
Rtl1, Tnrc18, Phospho2, Pakap, Dym, Crppa, Commd10, Pcsk9, Rbm15b, Rbp2, Top2b, Tmem120b, OR5J2, Fat1, Nectin3, Bloc1s1, Alg6, Ube2q1, Cnr2, Ankrd61, Lrwd1, Tlnrd1, Hecw2, Adamts8, F13b,
B3gnt7, Lrrc41, Abcd2, Cd19, B2m, Pkdrej, Zdhhc8, Rab5c, Ext2, C1ORF194, Casp7, Cyp24a1, Batf3, Noxa1, Tmbim4, Lactb, Pcdhgb6, Gcc2, Kcnh5, Pdzrn3, Prex1, Ceacam19, Thbs4, Klhl4, C7ORF25,
Clcnkb, Fadd, Vps26c, Utp25, Ucp1, Reg3a, UGT2B7, Papss2, Dtwd1, Hoxa3, Cenph, Arl5c, Jsrp1, Ints9, Gpr158, Kcnb1, Wnt10a, ZNF334, Pkhd1, Hpgds, Klhdc1, Cldn14, Pde8b, Tmed6, Wdr26,
Sgsm3, Afap1l1, Arl15, Rars2, Casp8, CLEC18B, Myo1b, E2f7, Slc4a11, Ager, Snrnp35, KIAA1715, Slc25a46, Immp2l, Chrnd, Epsti1, Hoxb3, Ncf4, Slc35a4, Clec4f, Gipc1, Man1a2, Snf8, Trmt61a, Slpi,
Smtnl1, ZNF280B, Padi4, Pstpip1, Iqcj, Prokr1, Crybb1, Ttll11, Cebpe, Gatad2b, Pak6, Lrrc32, Ammecr1l, Tnfrsf19, Foxn2, Fam110d, Selenok, Rassf3, Pudp, Eed, Cuedc1, Dnajc21, Tdg, Creb3l4, Spats2l,
Dusp18, Ppp1r3c, Egln1, Hao2, Zmynd15, Epor, Igfn1, Gca, Ptgfrn, Cubn, Hebp2, Zcchc3, Cd72, Kdm5c, Trak2, Stard3, Usp43, Tril, Arpp19, Calhm6, Usp10, Raph1, Cd180, Tnfrsf13c, Tmem86a,
Disc1, Ifrd1, Dok2, Dolpp1, Tlcd3a, Pak5, Synpo2l, Zfp697, Acap1, Rorb, Sack1g, Jmjd4, Fancg, Katnal1, Itpa, Sh2d4b, Rab6a, Xrcc4, Susd3, Ppp1r3f, Gtf2h4, Nme3, Cibar1, Hes5, Setd2,
Exoc8, Med1, Gprasp3, Orc6, Klk5, Pcdh7, Cchcr1, C12ORF71, Samd4b, Dlgap3, Ccng2, Cd300ld, Taar6, Aga, Myh7, Abcc9, Emilin3, Pold2, Gabrr1, C17ORF96, Lrrc4, Tmcc2, Herc3, Cry2, Zbed3,
Ssr4, Hoxb2, Anapc13, Hmgcl, Itgbl1, Edn2, Bsnd, Pcdhb4, Zfp830, Hs6st3, Aspscr1, Acsm3, P2ry6, A2ml1, MORC2, Inhbe, Tmem14a, Ccdc117, Evx2, Gsc2, Dnase1l1, Efhd2, Pars2, Dpep3, Krt82,
Ctu1, Pdgfd, Lrrc4c, Slc39a1, Grb7, Serpinc1, Ly6d, Adgrg2, Cyld, Yy1, Prkca, Chrm3, Trim11, Pak1, Otud6a, Wdr12, Tnnt3, Tmem214, Ccdc86, Extl1, Cdh26, Cntn3, TAS2R41, ZNF446, KIAA1751,
Zbtb45, Slc9a5, Bmp1, Ca5a, Slc9a9, Fam3b, Tmem132d, Zfp507, Rd3, Gng10, Msh4, Efnb1, Ltk, Dhrs3, Acvr1c, Myrip, Vps8, Paox, Macrod2, Rnf214, G2e3, Agmat, Cldn9, Mnx1, Uts2r,
Tnfrsf11a, Nectin4, Oxsm, Rpp25, Srpk2, Snx9, Bag4, Blnk, Cables1, Rnf146, Krt24, Mylk3, Slamf6, Fgf8, Ccnt1, Eya4, Coch, Nfatc4, Nudt6, Ppp1r37, Cav2, Slc44a3, Stard8, Ccr9, Vgll4,
Lsm6

Down-regulated or lower (300):
Pik3c2b, Zfand2a, Gfra1, Cdh24, Kyat1, Atp6v1e1, Myh14, Gstp1, Optn, Ddx39a, Tigd2, Dcaf10, Clcn7, Tcta, Cyp51, Dscam, Ctsd, Banf1, Clic4, Fgfr1, Wnt7b, mt-Nd3, Fbp1, Ankmy2, Zdhhc20,
Fez1, Tpst1, Glra2, Rbm4, Gltp, Tdrd7, Ache, Rps24, Il15ra, Sema6d, Fpgs, Reps1, Dip2a, Wscd1, Fibp, Avil, Pcyt2, Efemp2, Sav1, Sptlc1, Dennd5a, AW554918, Picalm, Tars2, Htr2c,
Itsn1, Hs6st2, Tymp, Dbndd2, Sema4d, Rpl6, Exosc3, Tmem14c, Coq7, Ilf3, Elmo1, Lrp1b, Notch3, Dcp1b, Myo1c, Tmem184b, Rpgr, Slc20a1, Hmga1, Aldh1l1, Bcs1l, Prr18, Ppp4c, Plekha1, Plekhb2,
Wbp4, C1ql2, Hdc, Neu4, Dnajc24, Ube3a, Mns1, Abhd4, Ube2j1, Tek, Rps11, Endod1, FAM127A, Lonp2, Cds2, Cd248, Rhobtb3, Ndrg2, Sh3bgrl2, Ano6, Ccdc47, Mobp, Osbpl9, Cacna1g, Mfsd6l,
Sntb1, Rnf13, Apbb1, Gramd1a, Tbkbp1, Rasa1, Daam2, Ppp2r1a, Cmtm5, Rasgrf1, Pstpip2, Srgap1, Tmx1, Trabd, Tnfrsf21, Nrsn2, Bicra, Tmem234, Tcf25, Lingo4, Sc5d, Cd247, Slc7a5, Ube2q2, Lrig1,
Adcyap1r1, Tpd52l1, Zic5, Clec1b, Junb, Vdac3, Foxa2, Nup42, Qdpr, Pik3r3, Abcb10, Dlk1, Npc1, Sox10, Tmem163, Fam76b, Padi2, Or6s1, C5ORF51, Slc6a19, Ldlr, Olig1, Exoc3l, Samhd1, Ndrg1, Drg1,
Naca, Mog, Helb, Uso1, Chl1, Elof1, Lhfpl3, Pde9a, C11ORF94, Mdp1, Dnajc15, Scarb2, C3ORF38, Hadha, Vps26b, Galnt17, Pofut2, S100b, Ufsp1, Gclc, Vat1l, Mapk6, Dclk2, Jun, Ahcyl2,
Trnt1, Slc34a1, Slco3a1, Cd81, Isyna1, Tbc1d9b, Chst2, Acoxl, Odf2l, Slc5a3, Gabarap, Aspa, S100a16, Slc6a15, Tspan2, Nbas, Ctps1, Dpysl3, Rai14, Crtc3, Slc36a4, Gtf2ird1, Gnai3, Ca7, Cenpf,
Slc18a1, Lag3, Cd99l2, Htt, Sbno2, Dgat1, Tppp3, Scyl1, Wsb1, Csrp1, Bsg, C10ORF76, Mpdu1, Polr2m, Pwwp3a, Evi2a, Aamp, Sec61g, Tanc1, Mag, Slc25a3, Dkk1, Uckl1, Il17rb, Gars1,
Mep1b, Trmt2a, Hoxa5, Ca2, Col9a1, Irf7, Hdac5, Qki, Dnajc18, Ccdc6, Cntfr, Mms19, Cdk18, Bcl2l1, Sms, Plod1, Fads1, Scand1, Nherf2, Cldn12, Paip2b, Arrdc1, Tmbim1, Stx16, Atp1a4,
Thsd7b, Hook3, Tyr, Anapc4, Grk2, Pi4k2b, Jup, Usp9x, Fcgr2b, Prmt2, Slc38a1, Ackr5, Hdac11, Pacs2, Nek5, Prkn, Vwce, Baiap3, Cryab, Gprc5b, Slc35f4, Fbxl4, Rpl19, Bcat1, Arhgap36,
Pnpo, CYP2C18, Bcan, Mrpl20, Kctd9, Tmem186, Elovl6, Insig1, Colec11, Bend5, Arhgef10, Ephb1, Mrps15, Rpl4, Gzmk, Pigp, Upf1, Rasgrp3, Tle2, Slc25a12, Cdo1, Higd1a, Fhl1, SERPINB1
